# split hand-foot malformation 1 with sensorineural hearing loss

Organism: Caenorhabditis elegans
Source: Alliance of Genome Resources disease annotations
Evidence codes: IEA electronic annotation

A split-hand/foot malformation characterized by split-hand/foot malformation and sensorineural hearing impairment that has material basis in homozygous mutation in the DLX5 gene on chromosome 7q21.

Associated genes (1):
- ceh-43 (Homeobox domain-containing protein;Homeobox protein ceh-43): implicated via orthology, IEA based on DLX5 (Hsa)

Identifier: DOID:0090024
Synonyms: congenital deafness and split hands and feet; congenital deafness with split hands and feet; SHFM1D; split-hand/foot malformation 1 with sensorineural hearing loss, autosomal recessive
Parent terms: is a autosomal recessive disease; is a split hand-foot malformation; is a sensorineural hearing loss; is a Congenital Foot Deformities; is a Congenital Hand Deformities
